Congenital muscular dystrophy (disorder)
Homo sapiens, DisGeNET, all sources

UMLS: C0699743
Class: Disease or Syndrome

Score 0.3 or more (6):
- LAMA2 (laminin subunit alpha 2)
- POMK (protein O-mannose kinase)
- CRPPA (CDP-L-ribitol pyrophosphorylase A)
- DAG1 (dystroglycan 1)
- ITGA7 (integrin subunit alpha 7)
- SYNE2 (spectrin repeat containing nuclear envelope protein 2)

Score 0.1 to 0.3 (23):
- LMNA (lamin A/C)
- FKRP (fukutin related protein)
- POMT1 (protein O-mannosyltransferase 1)
- POMT2 (protein O-mannosyltransferase 2)
- CHKB (choline kinase beta)
- LARGE1 (LARGE xylosyl- and glucuronyltransferase 1)
- SELENON (selenoprotein N)
- POMGNT1 (protein O-linked mannose N-acetylglucosaminyltransferase 1 (beta 1,2-))
- FKTN (fukutin)
- CAPN3 (calpain 3)
- COL6A2 (collagen type VI alpha 2 chain)
- RYR1 (ryanodine receptor 1)
- TTN (titin)
- ADGRG1 (adhesion G protein-coupled receptor G1)
- SYNE1 (spectrin repeat containing nuclear envelope protein 1)
- COL6A1 (collagen type VI alpha 1 chain)
- COL6A3 (collagen type VI alpha 3 chain)
- COL12A1 (collagen type XII alpha 1 chain)
- MYH7 (myosin heavy chain 7)
- CNTNAP1 (contactin associated protein 1)
- GMPPB (GDP-mannose pyrophosphorylase B)
- FKBP14 (FKBP prolyl isomerase 14)
- TTN-AS1 (TTN antisense RNA 1)

Score below 0.1, mostly text-mined (25):
DMD, TGFB1, B3GALNT2, ACTA1, BGN, CHKA, DTNA, XRCC6, HRAS, SGCD, SMN1, SMN2, TIMP1, TNNT2, DPM1, GOSR2, PTRH2, INPP5K, MSTO1, AGK, TRAPPC11, ANO5, DOK7, EYS, MIR21
